Organism: Homo sapiens
Source: Harmonizome dataset DISEASES Text-mining Gene-Disease Association Evidence Scores
Set type: disease
Association: gene-disease associations from automated text-mining of biomedical literature
Measurement: association by text-mining

Genes (77):
- GNS (glucosamine (N-acetyl)-6-sulfatase)
- MYCN (MYCN proto-oncogene, bHLH transcription factor)
- VIP (vasoactive intestinal peptide)
- ENO2 (enolase 2)
- NF1 (neurofibromin 1)
- CHGA (chromogranin A)
- SYP (synaptophysin)
- NTS (neurotensin)
- GALP (galanin like peptide)
- NUMBL (NUMB like endocytic adaptor protein)
- RET (ret proto-oncogene)
- LAPTM5 (lysosomal protein transmembrane 5)
- RGN (regucalcin)
- NPY (neuropeptide Y)
- SST (somatostatin)
- GALR3 (galanin receptor 3)
- NGF (nerve growth factor)
- LYPD1 (LY6/PLAUR domain containing 1)
- TH (tyrosine hydroxylase)
- CLDN1 (claudin 1)
- CLDN7 (claudin 7)
- NOTO (notochord homeobox)
- GALR1 (galanin receptor 1)
- SLC2A1 (solute carrier family 2 member 1)
- GALR2 (galanin receptor 2)
- POMC (proopiomelanocortin)
- EIF6 (eukaryotic translation initiation factor 6)
- FABP7 (fatty acid binding protein 7)
- CALB2 (calbindin 2)
- B3GAT1 (beta-1,3-glucuronyltransferase 1)
- DHH (desert hedgehog signaling molecule)
- SCG2 (secretogranin II)
- PPY (pancreatic polypeptide)
- FADD (Fas associated via death domain)
- CASP8 (caspase 8)
- ABCB1 (ATP binding cassette subfamily B member 1)
- GAL (galanin and GMAP prepropeptide)
- SDHB (succinate dehydrogenase complex iron sulfur subunit B)
- SI (sucrase-isomaltase)
- CALM3 (calmodulin 3)
- CALM2 (calmodulin 2)
- CALM1 (calmodulin 1)
- RBFOX3 (RNA binding fox-1 homolog 3)
- ADGRV1 (adhesion G protein-coupled receptor V1)
- NPS (neuropeptide S)
- DKK3 (dickkopf Wnt signaling pathway inhibitor 3)
- PGLS (6-phosphogluconolactonase)
- PRIMA1 (proline rich membrane anchor 1)
- RECK (reversion inducing cysteine rich protein with kazal motifs)
- NGFR (nerve growth factor receptor)
- PDYN (prodynorphin)
- NMT1 (N-myristoyltransferase 1)
- MKI67 (marker of proliferation Ki-67)
- BMPR1A (bone morphogenetic protein receptor type 1A)
- DAP (death associated protein)
- NTRK1 (neurotrophic receptor tyrosine kinase 1)
- CYLD (CYLD lysine 63 deubiquitinase)
- PNMT (phenylethanolamine N-methyltransferase)
- MYC (MYC proto-oncogene, bHLH transcription factor)
- HMGA1 (high mobility group AT-hook 1)
- TAC1 (tachykinin precursor 1)
- CD34 (CD34 molecule)
- MYCL (MYCL proto-oncogene, bHLH transcription factor)
- GLI3 (GLI family zinc finger 3)
- TP53 (tumor protein p53)
- INA (internexin neuronal intermediate filament protein alpha)
- PAX7 (paired box 7)
- NCAM1 (neural cell adhesion molecule 1)
- LATS1 (large tumor suppressor kinase 1)
- SDHC (succinate dehydrogenase complex subunit C)
- GNA15 (G protein subunit alpha 15)
- CXCR5 (C-X-C motif chemokine receptor 5)
- CTSA (cathepsin A)
- SKP1 (S-phase kinase associated protein 1)
- MAF (MAF bZIP transcription factor)
- ADCYAP1 (adenylate cyclase activating polypeptide 1)
- GNA11 (G protein subunit alpha 11)

Gene list: ganglioneuroma
